# PDE5A

Organism: Homo sapiens
Source: miEAA, NPInter mature

microRNAs (30):
hsa-miR-125a-3p hsa-miR-1324 hsa-miR-15a-3p hsa-miR-1825 hsa-miR-196b-3p hsa-miR-1972 hsa-miR-2054 hsa-miR-223-3p hsa-miR-297 hsa-miR-30a-3p hsa-miR-30b-3p hsa-miR-30c-1-3p hsa-miR-30d-3p hsa-miR-30e-3p hsa-miR-3123 hsa-miR-3148 hsa-miR-3163 hsa-miR-329-3p hsa-miR-362-3p hsa-miR-410-3p hsa-miR-421 hsa-miR-4255 hsa-miR-4302 hsa-miR-433-3p hsa-miR-507
hsa-miR-552-3p hsa-miR-557 hsa-miR-589-3p hsa-miR-607 hsa-miR-651-5p
